# ZNF671 (zinc finger protein 671)

Organism: Homo sapiens
Source: ChEA3 tissue library, retina
Content: genes co-expressed with the factor in samples of this tissue

Co-expressed genes (300):
ZNF211 ZNF606 GPRASP2 ZNF134 ZNF763 ZNF302 ZNF181 ZNF304 PJA1 FAM219B DLG3 ZNF627 RP5-981L23.2 GPRASP3 ZNF582 IFT27 PCYT1B CIRBP ZNF776 SPIN3 PIP4K2B AMZ2P1 KIZ ZNF577 RTL5
MYT1 ZIK1 SUGP2 ZNF337 ZNF615 PAK5 SNN RSPH14 ANP32A DGCR6 ZNF536 PATZ1 LGI4 ARMCX1 ZFP3 VSTM2B ZDHHC8BP DTX3 TMEM35A PRPSAP2 ZNF253 PAIP2 RNF146 HTATSF1 PCMTD2
BEX4 RP4-669P10.19 CTD-3018O17.5 RABEP1 ZMAT1 ATXN7L3B NCOA5 ULK2 CECR2 SEPTIN6 ZNF821 TTC3 LAMTOR3 CASC3 ZNF135 TCP10L USP51 CELF6 PNMA8A HMGN1 KAT8 KCTD15 ZNF737 SALL2 SLC25A14
HDHD2 POLDIP3 ZNF132 RFPL3S RHBDL3 VEZF1 ZNF420 CES5AP1 ZNF772 ZNF491 ZNF512 MTMR3 ZSWIM3 ADARB1 ZNF404 ZBED5 RALGPS1 AC006116.22 EPX TCEAL7 SATB1 ZSCAN26 DNALI1 NLGN4X ZNF586
RAB39B ZNF175 COX20 SEZ6L MAGOH2P PHC1 MRFAP1L1 HSDL1 GEMIN8 RPS11 GDPD2 HMG20A ELMO2 PGRMC1 OFD1 COPG2 PTPRA ZNF180 NAP1L3 PAK3 ZNF350 HMGN3 ZNF781 COA5 MAGEE1
MAGEE2 ZNF30 PNMA1 NSG2 MAP6 PDE9A CFDP1 TEX14BP ZCCHC12 GPR173 ZNF32 ZNF227 RAB28P5 ZNF254 MAGEH1 TCEAL5 DDX17 ZNF418 ARK2C SEPTIN3 CELF4 ZNF24 HDAC6 VN1R108P TCP10L3
NALF2 NLGN3 TRO MATCAP1 TSPYL4 PCDH19 CELF5 EPM2AIP1 SS18L1 DCAF8 TMEM121B ZNF222 SMIM10L2A MPO CTNND2 SRSF5 FUNDC2 DYNLL2 CERK CSRNP2 SSBP3 RHOT1 CORO2B EWSR1 PARP16
NNAT TTYH1 VBP1 ZNF136 BTRC ZNF415 CHKB CADM3 CDH20 MTFR1L AC074141.1 EIF3L GPM6B SHISA7 ZNF711 TMEM254 ZNF550 SUPT7L GPCPD1 YPEL1 GTF2IP4 ZNF521 NDN ATP9A TRIB2
KLHDC2 GET1 FAM168A RND2 TOX3 RBM4B MTSS1 TENM1 MMD NINL TMX4 NXF2B ZNF649 ATOSA ZNF133 ATP6V1G1 NGRN NEXMIF TTLL1 NDUFA10 DNAAF9 EXD2 RP5-1028K7.3 KLHDC8A YTHDC1
VN1R1 ANKRD46 GABBR2 TERF2IP ZNF502 SLITRK2 ZNF844 VSX2 SKIC8 ZNF417 DCAF7 HPS4 TSPAN3 COMMD3 OCIAD1 PAN2 ZNF329 LYSMD4 RRAGB AFF2 ING4 ASTN1 FAM161A AL008723.1 TSPOAP1
ZNF841 MAGED2 ZNF534 PDZD4 MYO15B CNTNAP4 POLR3F NOL4L GLRA2 LETM1P2 KLC4 UBE2E3 IQCN PLP1 MGAT3 TFAP2B PABPC5 ZIC3 ERVK3-1 RTN1 TARS3 ZFP1 DENND6B ABAT BTBD3
DIPK1C PKIA VASH1 PEG3 MAPT ZNF416 LUC7L3 ZNF112 BSPH1 AC074141.3 JPH4 H3-3B PI4KAP2 TAF9B ZNF432 BCOR GSTA4 UQCRC2 SLC25A27 DYRK1A BLCAP KCNAB3 ZNF528 TAFA5 RBMX
